# Phimosis

Organism: Homo sapiens
Source: DisGeNET, all sources
Class: Finding

Score 0.1 to 0.3 (5):
- DKC1 (dyskerin pseudouridine synthase 1)
- DSP (desmoplakin)
- PQBP1 (polyglutamine binding protein 1)
- FERMT1 (FERM domain containing kindlin 1)
- ERMARD (ER membrane associated RNA degradation)

Score below 0.1, mostly text-mined (1):
- ITGA1 (integrin subunit alpha 1)

UMLS: C0031538
